Organism: Homo sapiens
Source: Harmonizome dataset Pathway Commons Protein-Protein Interactions
Set type: interacting protein
Association: protein-protein associations from low-throughput or high-throughput protein-protein interaction data
Measurement: association by data aggregation

Genes (16):
- HDAC1 (histone deacetylase 1)
- MTA1 (metastasis associated 1)
- MTA2 (metastasis associated 1 family member 2)
- CTBP1 (C-terminal binding protein 1)
- EP300 (EP300 lysine acetyltransferase)
- GATA3 (GATA binding protein 3)
- ITSN1 (intersectin 1)
- MTA3 (metastasis associated 1 family member 3)
- UBQLN4 (ubiquilin 4)
- HDAC2 (histone deacetylase 2)
- GATA1 (GATA binding protein 1)
- GATA4 (GATA binding protein 4)
- STAT3 (signal transducer and activator of transcription 3)
- CTBP2 (C-terminal binding protein 2)
- RBBP4 (RB binding protein 4, chromatin remodeling factor)
- RBBP7 (RB binding protein 7, chromatin remodeling factor)

Gene list: ZFPM2
zinc finger protein, FOG family member 2. The zinc finger protein encoded by this gene is a widely expressed member of the FOG family of transcription factors. The family members modulate the activity of GATA family proteins, which are important regulators of hematopoiesis and cardiogenesis in mammals. It has been demonstrated that the protein can both activate and down-regulate expression of GATA-target genes, suggesting different modulation in different promoter contexts. A related mRNA suggests an alternatively spliced product but this information is not yet fully supported by the sequence. [provided by RefSeq, Jul 2008] (NCBI Entrez Gene Database, 23414)
Link: http://www.ncbi.nlm.nih.gov/gene/23414
